XRCC1 (Homo sapiens): relations recorded in curated interaction databases

XRCC1 interacts with ACE2 (BioGRID) [PMID 34709727]; AGR2 (BioGRID) [PMID 31436131]; AHCY (IntAct) [PMID 28877994]; AIFM1 (IntAct/BioGRID) [PMID 29568061]; AIM2 (IntAct/BioGRID) [PMID 25665578]; APEX1 (IntAct/BioGRID/HPRD) [PMID 11707423, 19934257, 28986522]; APLF (IntAct/BioGRID/HPRD) [PMID 17353262, 17396150, 23178593, 26186194, 27067600, 28514442 and 1 more]; APTX (BIND/IntAct/BioGRID/HPRD) [PMID 15044383, 15367657, 15380105, 15555565, 16713569, 26496610]; ARL6IP5 (BioGRID) [PMID 19208635]; BMI1 (IntAct) [PMID 34316702]; BRCA1 (HPRD) [PMID 11352725]; BRD2 (BioGRID) [PMID 30554943]; BRD3 (BioGRID) [PMID 30554943]; BRD4 (BioGRID) [PMID 30554943, 31239290, 32416067]; BRPF1 (IntAct/BioGRID) [PMID 26496610]; BTF3 (BioGRID) [PMID 33644029]; BTRC (BioGRID) [PMID 31043584]; C1QBP (IntAct/BioGRID) [PMID 26496610]; C6orf62 (BioGRID) [PMID 33961781]; CAND1 (IntAct/BioGRID) [PMID 21145461]; CBX3 (BioGRID) [PMID 34079125]; CCL3 (BioGRID) [PMID 33961781]; CCNF (BioGRID) [PMID 36114006]; CCNO (IntAct) [PMID 18971944]; CDC14B (IntAct/BioGRID) [PMID 27880917].
XRCC1 interacts with CDK2AP1 (IntAct/BioGRID) [PMID 26496610]; CHD1L (IntAct/BioGRID) [PMID 19661379, 28514442, 33053171, 33961781]; CHEK2 (IntAct) [PMID 18971944]; CIT (BioGRID) [PMID 31586073]; CLEC4D (BioGRID) [PMID 34709727]; CLEC4E (BioGRID) [PMID 34709727]; CRBN (BioGRID) [PMID 24292625]; CREB1 (IntAct/BioGRID) [PMID 25609649]; CSNK2A1 (IntAct/BioGRID/HPRD) [PMID 15066279, 15367657, 35271311]; CSNK2A2 (HPRD) [PMID 15367657]; CSNK2B (IntAct/BioGRID) [PMID 19155274, 33961781]; CST4 (BioGRID) [PMID 27173435]; CTTN (IntAct) [PMID 28877994]; CUL1 (BioGRID) [PMID 34237211]; CUL7 (BioGRID) [PMID 24711643]; DLX6 (BioGRID) [PMID 33961781]; DPH7 (IntAct/BioGRID) [PMID 26496610]; E2F4 (BioGRID) [PMID 35253629]; EED (BioGRID) [PMID 24457600]; EFNA2 (BioGRID) [PMID 33961781]; EMX2 (BioGRID) [PMID 33961781]; ESR1 (IntAct/BioGRID) [PMID 31527615]; FKBP14 (BioGRID) [PMID 33961781]; FMO2 (BioGRID) [PMID 22242598]; FNDC5 (BioGRID) [PMID 33961781].
XRCC1 interacts with FOXA1 (BioGRID) [PMID 30572598]; FOXB1 (IntAct/BioGRID) [PMID 25609649]; FOXD3 (IntAct/BioGRID) [PMID 25609649]; FOXP1 (IntAct/BioGRID) [PMID 25609649]; FURIN (BioGRID) [PMID 34709727]; FYN (IntAct) [PMID 17474147]; GALNT12 (BioGRID) [PMID 12135769]; GALNT14 (BioGRID) [PMID 12507512]; GAN (BioGRID) [PMID 26460568]; GATA4 (IntAct/BioGRID) [PMID 35140242]; GCC1 (IntAct/BioGRID) [PMID 26496610]; GNG8 (BioGRID) [PMID 33961781]; GRHL1 (IntAct) [PMID 35013237]; GSK3B (BioGRID) [PMID 30824926]; GTF2IRD1 (IntAct/BioGRID) [PMID 26496610]; H2AC11 (BioGRID) [PMID 33961781]; H2AC13 (BioGRID) [PMID 33961781]; H2AC15 (BioGRID) [PMID 33961781]; H2AC16 (BioGRID) [PMID 33961781]; H2AC17 (BioGRID) [PMID 33961781]; H2AC4 (BioGRID) [PMID 27248496, 33961781]; H2AC8 (BioGRID) [PMID 27248496, 33961781]; H2AX (IntAct/BioGRID) [PMID 19851285, 33961781]; H2AZ1 (IntAct) [PMID 24463511]; H2BC1 (IntAct/BioGRID) [PMID 26186194, 28514442].
XRCC1 interacts with H2BC10 (IntAct/BioGRID) [PMID 25281560, 34079125]; H2BC21 (BioGRID) [PMID 35271311]; H2BC4 (IntAct/BioGRID) [PMID 25281560, 34079125]; H2BC6 (IntAct/BioGRID) [PMID 25281560, 34079125]; H2BC7 (IntAct/BioGRID) [PMID 25281560, 34079125]; H2BC8 (IntAct/BioGRID) [PMID 25281560, 34079125]; H3-3A (BioGRID) [PMID 36089195]; H3-3B (BioGRID) [PMID 36089195]; H3C1 (IntAct/BioGRID) [PMID 29568061, 33961781, 34079125]; H3C10 (IntAct/BioGRID) [PMID 29568061, 33961781, 34079125]; H3C11 (IntAct/BioGRID) [PMID 29568061, 33961781, 34079125]; H3C12 (IntAct/BioGRID) [PMID 29568061, 33961781, 34079125]; H3C2 (IntAct/BioGRID) [PMID 29568061, 33961781, 34079125]; H3C3 (IntAct/BioGRID) [PMID 29568061, 33961781, 34079125]; H3C4 (IntAct/BioGRID) [PMID 29568061, 33961781, 34079125]; H3C6 (IntAct/BioGRID) [PMID 29568061, 33961781, 34079125]; H3C7 (IntAct/BioGRID) [PMID 29568061, 33961781, 34079125]; H3C8 (IntAct/BioGRID) [PMID 29568061, 33961781, 34079125]; H4C1 (BioGRID) [PMID 30804502]; H4C11 (BioGRID) [PMID 30804502]; H4C12 (BioGRID) [PMID 30804502]; H4C13 (BioGRID) [PMID 30804502]; H4C14 (BioGRID) [PMID 30804502]; H4C15 (BioGRID) [PMID 30804502]; H4C16 (BioGRID) [PMID 30804502].
XRCC1 interacts with H4C2 (BioGRID) [PMID 30804502]; H4C3 (BioGRID) [PMID 30804502]; H4C4 (BioGRID) [PMID 30804502]; H4C5 (BioGRID) [PMID 30804502]; H4C6 (BioGRID) [PMID 30804502]; H4C8 (BioGRID) [PMID 30804502]; H4C9 (BioGRID) [PMID 30804502]; HBM (BioGRID) [PMID 28514442, 33961781]; HMGN5 (BioGRID) [PMID 35271311]; HSP90AA1 (BioGRID) [PMID 25423885]; HULC (BioGRID) [PMID 32572027]; INSR (BioGRID) [PMID 35384245]; IRF2 (IntAct/BioGRID) [PMID 30833792]; ITGB4 (BioGRID) [PMID 26751774]; KLF10 (IntAct/BioGRID) [PMID 35140242]; KLF6 (IntAct/BioGRID) [PMID 35140242]; KLK10 (BioGRID) [PMID 33961781]; L1TD1 (IntAct) [PMID 25702638]; LIG3 (IntAct/BioGRID/HPRD) [PMID 8264637, 9136882, 9705932, 11163244, 11352725, 11909950 and 10 more]; LMNA (IntAct/BioGRID) [PMID 29568061]; LRRK2 (IntAct) [PMID 31046837]; MAB21L2 (IntAct/BioGRID) [PMID 30833792]; MAP3K20 (IntAct/BioGRID) [PMID 26496610]; MAPT (BioGRID) [PMID 36634849]; MAX (IntAct/BioGRID) [PMID 25609649].
XRCC1 interacts with MPG (IntAct) [PMID 18971944]; MRE11 (BioGRID) [PMID 34348893]; MRPL12 (BioGRID) [PMID 22939629]; NAPA (IntAct) [PMID 28877994]; NAPG (IntAct) [PMID 28877994]; NCAPD2 (BioGRID) [PMID 35831314]; NCAPG (BioGRID) [PMID 16543152, 35831314]; NCAPH (BioGRID) [PMID 35831314]; NEIL1 (BIND/BioGRID/HPRD) [PMID 15260972, 33961781]; NF2 (BioGRID) [PMID 26549023]; NFATC2 (BioGRID) [PMID 27637333]; NKX2-1 (BioGRID) [PMID 28192407]; NTRK1 (BioGRID) [PMID 25921289]; NUMA1 (BioGRID) [PMID 35271311]; NUPR1 (BioGRID) [PMID 32780723]; OGG1 (BioGRID/HPRD) [PMID 12933815]; ORC5 (BioGRID) [PMID 30260704]; OS9 (BioGRID) [PMID 33961781]; PARP1 (IntAct/BioGRID/HPRD) [PMID 9584196, 12897160, 15044383, 18971944, 20302655, 20303835 and 6 more]; PARP2 (BioGRID/HPRD) [PMID 11948190]; PAX5 (BioGRID) [PMID 25609649]; PBK (BioGRID) [PMID 35271311]; PCDHB11 (IntAct/BioGRID) [PMID 28514442, 33961781]; PCNA (BioGRID/HPRD) [PMID 15107487, 20227374, 30260704, 34111398]; PELI1 (BioGRID) [PMID 30987826].
XRCC1 interacts with PHGDH (IntAct) [PMID 28877994]; PIPSL (BioGRID) [PMID 33961781]; PLEKHA4 (BioGRID) [PMID 31091453]; PLEKHA7 (IntAct) [PMID 28877994]; PML (BioGRID) [PMID 30260704]; PNKP (BIND/IntAct/BioGRID/HPRD) [PMID 11163244, 15066279, 15367657, 15385968, 17353931, 19155274 and 4 more]; POLB (IntAct/BioGRID/HPRD) [PMID 8978692, 11467963, 11909950, 15107487, 15367657, 15520167 and 7 more]; POLD1 (BioGRID) [PMID 20227374]; POLI (IntAct/BioGRID) [PMID 18923427]; POLK (BioGRID) [PMID 20227374]; POLL (IntAct) [PMID 18971944]; POLQ (BioGRID) [PMID 34348893]; POLR1G (BioGRID) [PMID 34079125]; PPFIA1 (IntAct/BioGRID) [PMID 26496610]; PPIB (BioGRID) [PMID 27173435]; PPIH (IntAct/BioGRID) [PMID 26496610]; PPT1 (BioGRID) [PMID 22939629]; PRKDC (BioGRID) [PMID 18678286, 34111398]; PRNP (BioGRID) [PMID 36543142]; RAD23B (BioGRID) [PMID 34111398]; RAF1 (BioGRID) [PMID 36244648]; RAN (BioGRID) [PMID 20805321]; RAP1B (IntAct/BioGRID) [PMID 26496610]; RASL11B (BioGRID) [PMID 33961781]; RBBP8 (BioGRID) [PMID 26387952].
XRCC1 interacts with RBM4 (BioGRID) [PMID 22939629]; RBPJ (BioGRID) [PMID 36129980]; RIBC1 (BioGRID) [PMID 33961781]; RNF146 (IntAct/BioGRID) [PMID 21799911, 21825151]; RNF166 (IntAct/BioGRID) [PMID 26186194, 28514442]; RPA1 (BioGRID) [PMID 24332808, 26474068]; RPA2 (IntAct/BioGRID) [PMID 24332808, 28514442]; RPA3 (BioGRID) [PMID 24332808]; RPL35A (BioGRID) [PMID 33961781]; RPN1 (IntAct) [PMID 28877994]; RPRD1B (IntAct) [PMID 28877994]; RPS6 (BioGRID) [PMID 34079125]; RPSA (IntAct) [PMID 28877994]; RPUSD4 (IntAct/BioGRID) [PMID 26496610]; RRBP1 (IntAct) [PMID 28877994]; RSPRY1 (IntAct) [PMID 28877994]; S100A16 (BioGRID) [PMID 22939629]; SAFB (IntAct) [PMID 28877994]; SDC4 (IntAct) [PMID 28877994]; SEC13 (IntAct) [PMID 28877994]; SEC22B (BioGRID) [PMID 22939629]; SEC23A (IntAct) [PMID 28877994]; SEC23B (IntAct) [PMID 28877994]; SEC24C (IntAct) [PMID 28877994]; SEH1L (IntAct) [PMID 28877994].
XRCC1 interacts with SEMA7A (IntAct) [PMID 28877994]; SEPHS1 (IntAct) [PMID 28877994]; SEPTIN11 (BioGRID) [PMID 22939629]; SEPTIN2 (IntAct) [PMID 28877994]; SEPTIN7 (IntAct) [PMID 28877994]; SERPINH1 (IntAct) [PMID 28877994]; SET (IntAct) [PMID 28877994]; SETD1A (IntAct) [PMID 28877994]; SF1 (IntAct) [PMID 28877994]; SF3B6 (IntAct/BioGRID) [PMID 26496610]; SFPQ (IntAct) [PMID 28877994]; SGF29 (IntAct) [PMID 28877994]; SGTA (IntAct) [PMID 28877994]; SH3GL1 (IntAct) [PMID 28877994]; SH3KBP1 (IntAct) [PMID 28877994]; SHKBP1 (IntAct) [PMID 28877994]; SIPA1L3 (IntAct) [PMID 28877994]; SIRT1 (BioGRID) [PMID 31043584]; SKP2 (BioGRID) [PMID 34237211]; SLBP (IntAct) [PMID 28877994]; SLC39A10 (IntAct/BioGRID) [PMID 26496610]; SLC5A1 (BioGRID) [PMID 33961781]; SMC2 (BioGRID) [PMID 35831314]; SMC4 (BioGRID) [PMID 35831314]; SMN1 (IntAct) [PMID 28877994].
XRCC1 interacts with SMN2 (IntAct) [PMID 28877994]; SMTN (IntAct) [PMID 28877994]; SNRNP40 (BioGRID) [PMID 37689310]; SNRNP70 (IntAct) [PMID 28877994]; SNW1 (IntAct) [PMID 28877994]; SNX9 (IntAct) [PMID 28877994]; SORBS1 (IntAct) [PMID 28877994]; SORBS2 (IntAct) [PMID 28877994]; SOX2 (BioGRID) [PMID 21280222, 34732716]; SP100 (BioGRID) [PMID 30260704]; SPINT1 (IntAct) [PMID 28877994]; SPTAN1 (IntAct) [PMID 28877994]; SPTBN1 (IntAct) [PMID 28877994]; SQSTM1 (IntAct) [PMID 28877994]; SRC (IntAct) [PMID 28877994]; SRF (IntAct) [PMID 35016035]; SRRM2 (IntAct) [PMID 28877994]; SRRT (IntAct) [PMID 28877994]; SSBP3 (IntAct/BioGRID) [PMID 30833792]; SSR1 (IntAct) [PMID 28877994]; SSRP1 (BioGRID) [PMID 35271311]; ST7 (BioGRID) [PMID 33961781]; STOML2 (IntAct) [PMID 28877994]; STON2 (IntAct) [PMID 28877994]; TBCK (IntAct/BioGRID) [PMID 32707033].
XRCC1 interacts with TDG (BioGRID) [PMID 34111398]; TDP1 (IntAct/BioGRID) [PMID 19851285, 24981860, 35271311, 35705029]; TERF2IP (BioGRID) [PMID 34079125]; TIMELESS (BioGRID) [PMID 22939629]; TOP1 (BioGRID) [PMID 35271311]; TOPORS (BioGRID) [PMID 29668892]; TP53 (IntAct/BioGRID) [PMID 15044383]; TP53BP1 (IntAct) [PMID 29656893]; TRIM67 (BioGRID) [PMID 36215168]; TWF1 (BioGRID) [PMID 33961781]; UBAP2L (BioGRID) [PMID 22939629]; UBE2I (BioGRID) [PMID 15561718, 29668892]; UHRF2 (BioGRID) [PMID 34111398]; VNN1 (BioGRID) [PMID 33961781]; XPO1 (BioGRID) [PMID 21909257]; XPOT (IntAct/BioGRID) [PMID 26496610]; XRCC6 (IntAct/BioGRID) [PMID 28514442, 30585729, 33961781]; ZNF330 (BioGRID) [PMID 34079125]; ZRANB1 (BioGRID) [PMID 35944360].
XRCC1 is in a complex with APLF (IntAct) [PMID 14681455, 21652643, 33087283, 34339737]; APTX (IntAct) [PMID 14681455, 21652643, 33087283, 34339737]; LIG3 (IntAct/CORUM) [PMID 7760816, 11163244, 14681455, 15141024, 15260972, 15744309 and 5 more]; LIG4 (CORUM) [PMID 7760816]; NCAPD2 (CORUM) [PMID 16543152]; NCAPG (CORUM) [PMID 16543152]; NCAPH (CORUM) [PMID 16543152]; NEIL1 (CORUM) [PMID 15260972]; NEIL2 (CORUM) [PMID 16982218]; PARP1 (CORUM) [PMID 16543152]; PDXK (CORUM) [PMID 15260972, 16982218]; PNKP (IntAct/CORUM) [PMID 11163244, 14681455, 15744309, 21652643, 33087283, 34339737]; POLB (IntAct/CORUM) [PMID 11163244, 14681455, 15260972, 16982218, 21652643, 33087283 and 1 more]; SMC2 (CORUM) [PMID 16543152]; SMC4 (CORUM) [PMID 16543152]; TDP1 (IntAct/CORUM) [PMID 14681455, 15744309, 21652643, 33087283, 34339737].